Organism: Rattus norvegicus
Source: Alliance of Genome Resources disease annotations
Evidence codes: IEA electronic annotation

Associated genes (1):
- Washc4 (WASH complex subunit 4): implicated via orthology, IEA based on WASHC4 (Hsa)

Disease: autosomal recessive intellectual developmental disorder 43
An autosomal recessive intellectual developmental disorder that is characterized by impaired intellectual development, poor language skills, short stature, and dysmorphic features and that has material basis in homozygous mutation in the KIAA1033 gene (WASHC4) on chromosome 12q23. Some patients may have significant motor delays.
Identifier: DOID:0081207
Synonyms: INTELLECTUAL DISABILITY, AUTOSOMAL RECESSIVE 43; Mental Retardation, Autosomal Recessive 43; MRT43; WASHC4-RELATED CONDITION
Parent terms: is a autosomal recessive intellectual developmental disorder
